Transcription factor: HMX2 (H6 family homeobox 2)
Species: Homo sapiens
Database: ChEA3 tissue library, lung
Content: genes co-expressed with the factor in samples of this tissue

Co-expressed genes (300):
PSD2, OGDHL, HMX3, RSPO4, RP1-302G2.5, SH2D6, SCRT2, POU2AF2, CPLX3, DPYSL5, AZGP1P1, RP4-604G5.3, KCNH2, HPCA, SYNDIG1, AC152010.1, HOXC4, KCNJ4, SOBP, OLIG1, LZTS1, PDZD4, HTR3E, MTCO2P12, GNG13,
RASD2, ANO7, IL17RB, FEZF1, CTNNA2, POU2F3, RCOR2, CDK5R2, DRD2, KCNA2, LRRC14B, HS6ST3, COL11A2, IGSF21, CCDC92B, PIMREG, NCAM1, RP11-635O16.1, SEPTIN3, POU4F1, CRMP1, DPYSL3, MYBPC2, B4GALNT4, XKR7,
AASDHPPT, ACTL6B, KIF1A, CHAT, BRSK2, NXPH4, NOXO1, ATG5, COL9A3, GPC2, PDSS2, GJC3, MYT1, KCNC1, CHRNB2, SEMA6C, STMN3, RAB39A, DSCAML1, EN2, SLC18A3, NKAIN1, RP11-555K2.2, ESPN, RBM38,
AVIL, EFNA3, PDE2A, RIMBP2, RGS13, SLIT1, TMPRSS5, DGKZ, ASCL2, PRAME, USP28, KCNQ4, LRRC56, TFDP1, HES6, MAGEA9B, NEFH, EMILIN3, RP11-834C11.12, HRH3, SCRT1, BMX, DLGAP3, NYAP1, SRPK3,
IGKV2OR2-10, FNDC5, ARHGEF19, FAM222A, BMP7, RP11-1109M24.7, MAPK8IP2, UBE2QL1, LINGO1, DLAT, CNPY1, SRL, PLEKHG5, CDH22, GAL3ST3, ARNT2, GRM2, TSPOAP1, MEX3A, TNNI1, ADGRB2, CACNA1B, MARCKSL1, RIMS3, TRPM5,
RBFOX1, MNX1, ISM2, SPSB4, ADORA1, FOXN4, NMU, DEFA6, OR14A16, HEPACAM2, NHLH1, TUBB2B, MAPK8IP1, TMEM121B, CNR1, HOXC9, TMEM151B, CRHR1, CNIH2, SKOR1, BRSK1, HOXA10, SLC8A2, ANKRD13B, CLPSL2,
TLX1, KLHDC8A, HCN3, MCF2L, TMEM198, GPR12, CBFA2T2, CAMKV, RP11-169D4.4, LOC102724560, NKAPD1, MT3, MPP2, HOXC6, PSD, RUNDC3A, AC245015.1, CELSR3, TMEM229A, WSCD1, MYB, NKX2-4, PGBD4P5, CERS6, SOX9,
HOXC5, L1CAM, CELF3, HOXD3, HOXA9, LARGE2, AP006294.2, PODXL2, HLA-DPB2, SOWAHA, LYPLA1, TSHZ1, NRXN2, AZGP1, KIF5A, DDX1, CRHR2, PTPRT, OLIG2, MTRES1, DGKI, HMGB1P1, CYP4F32P, PPM1E, VSTM2B,
RTN4R, IGLV11-55, SPINDOC, CCDC188, ATP2B2, QRSL1, MSANTD4, CNP, ACTG1P22, PDIA2, SAP25, ZBTB12, KMT5C, RCBTB1, HDAC2, SCGB1D2, NCAN, SCAMP5, CENPV, RASSF6, CBFA2T3, CRACD, NMNAT2, ACKR3, SLC29A1,
RAC3, MYCN, MAST2, APBA2, TAMALIN, TMEM179, GOLGA7B, FAT3, NRTN, HOXC10, LHFPL4, MACROD1, ZW10, MAZ, RTN3, GAB2, NEB, TMPRSS3, RP3-359N14.1, SV2B, UBE2SP2, MIR9-1HG, SS18L1, GPR6, LMAN1L,
TMEM178B, TFAP2E, SYT6, SNRNP200, CYP4F27P, UTS2R, PIDD1, NBAS, USP41P, MACROH2A2, POU3F2, CHRM4, HMGB3P13, SYT7, WASF1, RIPPLY2, FOXO6, CDC25B, INA, RPL5P19, FBLL1, SHISA7, TIGD3, OVOL3, SNAP25,
CHDH, PLCXD3, ARHGAP33, VANGL2, ELFN2, JAG2, PLEKHB1, RP11-640N20.6, AC018641.7, ATOH1, PITRM1, RAB11FIP4, PCP4, CAMKK1, ASPNAT, WNK2, FBXO41, MGAM2, TMEM74, ACVR1B, AVPR2, TMEFF1, NTN3, HTATSF1, DNAJC6
